Marseillevirus sp. 'Melbournevirus': curated Gene Ontology annotations
Source: UniProt-GOA
Evidence codes: EXP inferred from experiment

host cell cytoplasm (cellular component, GO:0030430)
- MEL_149 (Histone doublet miniH2B-H2A): located in, EXP PMID:34297924
- MEL_369 (Histone doublet H2B-H2A): located in, EXP PMID:34297924
- MEL_368 (Histone doublet H4-H3): located in, EXP PMID:34297924

host cell nucleus (cellular component, GO:0042025)
- MEL_149: located in, EXP PMID:34297924
- MEL_369: located in, EXP PMID:34297924
- MEL_368: located in, EXP PMID:34297924
